Organism: Homo sapiens
Source: miEAA, NPInter mature

microRNAs (19):
hsa-miR-320c, hsa-miR-219a-5p, hsa-miR-454-3p, hsa-miR-19b-1-5p, hsa-miR-130a-3p, hsa-miR-1271-3p, hsa-miR-4429, hsa-miR-96-5p, hsa-miR-320b, hsa-miR-330-3p, hsa-miR-182-3p, hsa-miR-3666, hsa-miR-4295, hsa-miR-301b-3p, hsa-miR-130b-3p, hsa-miR-31-5p, hsa-miR-320d, hsa-miR-301a-3p, hsa-miR-342-3p

microRNA set: C1orf112
